ABCA9
Homo sapiens, Harmonizome dataset Pathway Commons Protein-Protein Interactions

ATP-binding cassette, sub-family A (ABC1), member 9. This gene is a member of the superfamily of ATP-binding cassette (ABC) transporters and the encoded protein contains two transmembrane domains and two nucleotide binding folds. ABC proteins transport various molecules across extra- and intracellular membranes. ABC genes are divided into seven distinct subfamilies (ABC1, MDR/TAP, MRP, ALD, OABP, GCN20, and White). This gene is a member of the ABC1 subfamily and is clustered with four other ABC1 family members on chromosome 17q24. Transcriptional expression of this gene is induced during monocyte differentiation into macrophages and is suppressed by cholesterol import. [provided by RefSeq, Jul 2008] (NCBI Entrez Gene Database, 10350)

Link: http://www.ncbi.nlm.nih.gov/gene/10350
Set type: interacting protein
Association: protein-protein associations from low-throughput or high-throughput protein-protein interaction data
Measurement: association by data aggregation

Genes (311):
CSMD2, ZC3H7B, PPA2, MAP7D1, MAST4, POLR3A, RAB11FIP5, FZD10, TUBB3, CFAP91, EPC1, MUC3A, HNRNPC, DENND3, DACT1, SETX, BUB1, ADNP, GFPT1, MATN4, MCM4, PALD1, RPS2, UBTF, ACTC1,
KANK2, AHNAK2, GTF3C4, DEDD, KCNG3, USP10, ZBTB18, MTRF1, PHF6, ST6GALNAC6, CAVIN3, RBM10, ACACB, SNRPD2, CYP2U1, HOXA10, MAP3K1, PRR11, TRAK1, PLA2G4A, FANCM, RFX7, PREX2, ZNF586, FLNA,
H2AC4, ABCA1, TDG, RRP1B, ZNF740, FAF2, AGK, PSMC1, ZNF354B, POLG, AJAP1, SMTN, ITGAL, CEP55, MCTP2, RPS27L, DHX58, DNAJB12, ATP5F1C, TXN, DYNC1LI1, PDLIM4, PPIP5K2, SERPINH1, RALGAPA1,
PKM, CDC26, PRRC2A, IL16, MAP1A, BRD10, SEC11C, MRGBP, AIFM2, LGALS1, CFL1, LBX2, FZR1, UBA52, SNRPF, CHAF1B, CKAP4, KIF20B, PDHA2, H2BC14, PFDN2, HIRA, SQOR, HK1, NCOR2,
RAD50, ANLN, SHE, PPP2R3B, CROCC, ZFHX3, HSD17B4, PITX2, CALCOCO2, PRKAR1B, SUCLG2, ARID4B, TBL2, TUFM, EP400, NFIL3, SMC6, AP4B1, ALPK3, DPM1, CLSTN1, HCFC2, ACACA, UQCRFS1, ETV6,
SACS, FRMD6, CLEC11A, ERP44, MFHAS1, FRMPD4, CBFB, KMT2A, TEX2, OTUD4, CDV3, TNS2, DDX51, DIP2B, SYNE1, NUP98, LGALS7B, ZNF541, DDX24, TAF2, TRRAP, MAGEB10, LCN12, ABCB1, PLOD2,
USP36, FOXC2, TNR, INSM1, TRABD2A, NPTX2, BRWD1, SLC25A10, RIMS2, HSPB1, BPTF, KIF12, CYBA, MCF2L2, CNTN5, BAHCC1, PML, JUN, GSK3B, OBSCN, CNOT4, MAP3K7, CEP170, TMPRSS11A, GEMIN5,
ATP6V1D, RBM39, CTBP1, ERBIN, XYLT1, XKRX, NCOR1, ATP5PO, DUSP15, AHNAK, OPHN1, H1-1, DIRAS2, DENND6B, SUCLG1, SAMD9L, RPS16, ADAMTS20, TUBB6, TNFRSF18, ZZEF1, AGPAT1, MRTFA, IGF2BP2, MAP3K5,
SDF4, LUZP1, DNAH8, MYO1D, BICRA, PGD, RPS21, LRP1B, IMMT, PTBP1, SHANK2, MIB1, YAF2, SNX19, TPH1, RRM1, CDC42EP1, EHHADH, GPR158, NOMO2, KLF10, GABRR1, SMARCA5, C4A, NRDC,
RBFOX2, NAV3, H2AZ1, SGO2, MYO18A, PLEKHH1, CNOT11, ZC3H18, KARS1, NAIP, PCBP2, KIAA0319, USP48, KALRN, POP4, FOSL2, RPP30, TRAP1, CACNA1G, QPCTL, SMYD4, MRPL14, CALD1, ZNF703, ARG1,
ZNF106, ATM, PDS5B, NPC1L1, TUBA4A, ABRA, FN1, TMEM131L, PRG4, PADI2, SBNO2, WIPF1, RPRD2, IL1B, DDX47, SH3RF1, PSMA3, RBFA, TENM2, ETV3, LOX, MAX, MUC5AC, CDK5RAP2, H3-3A,
PSMD2, TNPO1, CCM2L, HADHB, RAG1, PHF20, RUNX1, SIPA1L3, FASTKD1, DYNLRB1, RPL26L1, ELFN1, RUNX2, EXOSC1, FAM117B, UBA1, SPATA31H1, CPSF2, TPP1, LIMS1, TRPM1, WDFY3, FERMT3, MIDEAS, MED12L,
CSF1, HOXB5, MYC, CENPV, NPR1, SDHA, ZBTB40, MAGI1, ARFGAP1, CTR9, ARID5B
